Organism: Homo sapiens
Source: Harmonizome dataset HMDB Metabolites of Enzymes
Set type: metabolite
Association: protein-metabolite associations by manual literature curation
Measurement: association by literature curation

Genes (120):
AGK, AKAP13, ARAF, ARHGAP29, ARHGAP45, ARHGEF2, ARHGEF28, AWAT1, AWAT2, BRAF, CDC42BPA, CDC42BPB, CDC42BPG, CDIPT, CDS1, CDS2, CEL, CHN1, CHN2, CHPT1, CIT, DAGLA, DAGLB, DEF8, DGAT1,
DGAT2, DGAT2L6, DGKA, DGKB, DGKD, DGKE, DGKG, DGKH, DGKI, DGKK, DGKQ, DGKZ, GAL3ST1, GMIP, KSR1, KSR2, LIPC, LIPE, LIPF, LIPG, LPL, MOGAT1, MOGAT2, MOGAT3, MYO9A,
MYO9B, PCYT1A, PDZD8, PGS1, PITPNM1, PLCB1, PLCB2, PLCB3, PLCB4, PLCD1, PLCD3, PLCD4, PLCE1, PLCG1, PLCG2, PLCH1, PLCH2, PLCZ1, PLEKHM1, PLEKHM1P1, PLEKHM3, PLPP1, PLPP2, PLPP3, PNLIP,
PNLIPRP1, PNLIPRP2, PNLIPRP3, PNPLA2, PNPLA3, PNPLA4, PRKCA, PRKCB, PRKCD, PRKCE, PRKCG, PRKCH, PRKCI, PRKCQ, PRKCZ, PRKD1, PRKD2, PRKD3, RACGAP1, RAF1, RAPGEF2, RASGRP1, RASGRP2, RASGRP3, RASGRP4,
RASSF1, RASSF5, ROCK1, ROCK2, SGMS1, SGMS2, SNTG1, STAC, STAC2, STAC3, TNS2, TRPC3, TRPC6, TRPC7, UNC13A, UNC13B, UNC13C, VAV1, VAV2, VAV3

Gene list: DG(20:4(8Z,11Z,14Z,17Z)/22:5(4Z,7Z,10Z,13Z,16Z)/0:0)
Link: http://www.hmdb.ca/metabolites/HMDB07554
